Organism: Homo sapiens
Source: ChEA3 tissue library, skin
Content: genes co-expressed with the factor in samples of this tissue

Co-expressed genes (300):
MAP7D1, MN1, FSCN1, DAB2IP, SCAF1, FAM89B, IRF2BP1, LRP3, EVI5L, CPTP, ARL8A, FKBP8, CNOT12, PLEKHM2, BTBD2, GPC1, ZNF865, CTXN1, RP11-12M9.3, FZR1, ZNF710, RNH1, HSF1, ERF, SIX5,
CLIP2, EN1, SMTN, MAPKAPK2, NELFB, RASA4DP, AGRN, AP2A1, CHPF, TCF3, MAF1, EHD2, GRINA, LRP5, NYAP1, LSS, MAP2K2, GNA11, PLXNB2, TLE5, TMEM250, AP2A2, ZBTB45, MARK4, PWWP2B,
NLGN2, WIZ, GNB2, MACROH2A2, ZNF777, SUPT5H, SEPTIN9, RAB35, SCAMP4, MLLT1, LRP10, DVL1, HS6ST1, TMEM240, CSNK1G2, MGAT4B, LEMD2, DYRK1B, SNX33, HOMER3, STRN4, ZNF787, NUCB1, FIZ1, CCDC92,
LAMP1, MEX3D, RP11-80H5.5, PPP2R5B, LRRC73, SLC25A23, FOXP4, PPP2R1A, SDF4, PPP1R9B, EFNB1, ST6GALNAC5, MMP14, DAPK3, CEBPB, UBXN6, ABHD8, BOK, ZNF837, TBKBP1, ZNF358, PLEKHF1, CIC, TNRC18, ZNF598,
MED16, ARSA, RELA, RABL6, HNRNPUL2-BSCL2, CAPN1, ZFAND3, TMBIM1, PTMS, SIRT6, PNPLA6, SORBS3, H1-10, DLGAP4, RAB11B, SMARCB1, DNAJB2, PINK1, CLSTN1, SRC, TMEM102, TGFB1, TMEM184B, ZYX, CD151,
OGDH, BCL9L, PEX6, HTRA1, MID1IP1, BMP1, PLCB3, AP3D1, TSC22D4, ASIC1, GRN, PCBP4, CDC34, CIZ1, RP3-425P12.4, LLGL1, ATP13A2, UPF1, BAG6, CHMP1A, GNAS, PCDHGA3, ZER1, CD276, EPHB4,
CLTA, PIK3R2, PRKACA, TRIM3, TMEM132A, GNAI2, DLST, SIN3B, PACS1, AGPAT2, SBF1, UBA1, CDC42BPB, FBXL19, SLC75A1, CORO1B, CDC42EP1, PTX4, CDIPT, FURIN, PAF1, MBD3, ABHD12, SREBF1, PRX,
CBARP, ANKRD13B, EPN1, SF3A2, ZNF282, NIBAN2, CORO6, ARHGDIA, NCK2, KIF1C, TPRA1, TFE3, ZFPM1, USF2, REXO1, CDH4, NFE2L1, STK11, NTN1, MOB2, KLF16, RAB11FIP5, SGTA, RP4-740C4.5, ARHGEF18,
PC, NDST1, ADD1, ATP6V0C, SREBF2, SCRIB, GTF2F1, KCTD17, CACTIN, RAB5C, SLC1A5, GIPC1, MDFI, PLD3, CEP170B, DBN1, ERGIC1, TMEM63B, PBX2P1, PPP1R18, ZNF653, CCDC61, EHD1, CYB5R3, SKI,
CTB-50L17.10, ISLR, MIB2, TOLLIP, GNB1, MKRN4P, VASP, TADA3, DRAP1, FYN, RAB1B, SDK2, GLYR1, PRR13P3, ABL1, ZC3H7B, TP53I13, APP, CTBP1, CUEDC1, SH3GL1, PIGQ, UBE2J2, GSK3A, SELENOO,
HOXC8, PCBP1, SELENON, NCS1, SLC38A10, NR2F6, GPRIN1, TRAF7, GIT1, PI4K2A, SRPX, AKT1S1, RALY, LTBP2, MAPK7, DPYSL4, BRAT1, RTN4R, FPGS, SLC9A1, OTUD5, MTA1, HGS, PEA15, VPS37C,
INTS15, HSFX1, RAD23A, ZDHHC1, REXO1L3P, PIP5K1C, CSN1S1, IGKV2OR22-4, FREM1, TSR3, LALBA, AXIN1, UBALD1, LMNA, ZNF444P1, CHD3, CTD-2545G14.2, ZNF628, UBE2I, P4HB, INF2, MTSS2, CARM1, LZTS2, TRIM8

Transcription factor: IRX1 (iroquois homeobox 1)
